Organism: Homo sapiens
Source: Alliance of Genome Resources disease annotations
Evidence codes: IDA direct assay; IEA electronic annotation

Associated genes (2):
- FGF23 (fibroblast growth factor 23): implicated, IDA PMID:14988389
- SLC34A1 (solute carrier family 34 member 1): marker via orthology, IEA based on Slc34a1 (Rno)

Further genes annotated to more specific terms (10):
PDZK1P1, NHERF4, NHERF1, PHEX, DMP1, PDZK1, CLCN5, SLC34A3, FAM20C, NHERF2

Disease: hypophosphatemia
A phosphorus metabolism disease that is characterized by hypophosphatemia and the symptoms of osteomalacia including bone pain, skeletal deformities and osteoarthritis.
Identifier: DOID:0050336
Synonyms: hypophosphatemias
Parent terms: is a phosphorus metabolism disease
Child terms with annotated genes: hypophosphatemic nephrolithiasis/osteoporosis (6); Hypophosphatemic Rickets (7); Familial Hypophosphatemia (7)
